Organism: Homo sapiens
Source: Enrichr library PFOCR Pathways 2023
Set type: genes read from a pathway figure of a published paper
Resource: https://pfocr.wikipathways.org/

Genes (12):
AR BAD BTC EGF ERBB2 ERBB3 ERBB4 GRB2 JUN MTOR NRG4 SHE

Gene list: PMC5547388 F5
Study: PMC5547388
